# phosphogluconate dehydrogenase (decarboxylating) activity

Organism: Mus musculus
Source: Gene Ontology annotations
Aspect: molecular function
Evidence codes: IBA biological aspect of ancestor; IDA direct assay; IEA electronic annotation; ISO sequence orthology; ISS sequence or structural similarity

Catalysis of the reaction: 6-phospho-D-gluconate + NADP+ = D-ribulose 5-phosphate + CO2 + NADPH + H+.

Genes annotated directly (1):
- Pgd (phosphogluconate dehydrogenase): enables, IDA PMID:1235912; IDA (part of pentose-phosphate shunt, oxidative branch) PMID:12466018; IDA (occurs in blood) PMID:15155459; IDA PMID:204065; 8 more

Identifier: GO:0004616
Parent terms: is a oxidoreductase activity, acting on the CH-OH group of donors, NAD or NADP as acceptor
